Disease: Spastic/hyperactive bladder
Species: Homo sapiens
Database: DisGeNET, all sources
UMLS: C1836904
Class: Finding

Score 0.1 to 0.3 (10):
EIF4G1, GBA1, KIF5A, PLP1, SNCA, DNAJC13, GIGYF2, DARS2, VPS35, LRRK2
